FYCO1 (Homo sapiens): relations recorded in curated interaction databases

FYCO1 interacts with ABCF3 (BioGRID) [PMID 33961781]; ADO (IntAct/BioGRID) [PMID 26496610]; AGR2 (BioGRID) [PMID 30575818]; APP (BioGRID) [PMID 21832049]; BORCS6 (IntAct/BioGRID) [PMID 26186194, 28514442]; CADPS (BioGRID) [PMID 33961781]; CCAR1 (IntAct/BioGRID) [PMID 20562859]; CCDC68 (IntAct/BioGRID) [PMID 26186194, 28514442, 33961781]; CCDC71 (BioGRID) [PMID 33961781]; CCT2 (IntAct/BioGRID) [PMID 26186194, 28514442, 33961781]; CCT3 (IntAct/BioGRID) [PMID 26186194, 28514442, 33961781]; CCT6A (IntAct/BioGRID) [PMID 26186194, 28514442, 33961781]; CCT6B (BioGRID) [PMID 26186194, 33961781]; CCT7 (BioGRID) [PMID 26186194, 33961781]; CCZ1 (IntAct/BioGRID) [PMID 20562859]; CCZ1B (IntAct/BioGRID) [PMID 20562859]; CEP131 (DIP) [PMID 24089205]; CFTR (IntAct) [PMID 36012204]; CTCFL (BioGRID) [PMID 33961781]; CYLD (BioGRID) [PMID 27591049]; DDX60 (IntAct/BioGRID) [PMID 26496610]; DNAJB6 (IntAct) [PMID 32814053]; DTNA (IntAct/BioGRID) [PMID 26186194, 28514442, 33961781]; DTNB (BioGRID) [PMID 33961781]; EMD (IntAct/BioGRID) [PMID 20562859].
FYCO1 interacts with EP300 (BioGRID) [PMID 30110629, 33742100]; ESR2 (BioGRID) [PMID 29509190]; EXPH5 (BioGRID) [PMID 33961781]; FAM9C (BioGRID) [PMID 33961781]; FOXK1 (IntAct/BioGRID) [PMID 20562859]; FTSJ3 (BioGRID) [PMID 33961781]; GABARAP (IntAct) [PMID 20562859]; GABARAPL1 (IntAct) [PMID 20562859]; GABARAPL2 (IntAct) [PMID 20562859]; GOPC (IntAct/BioGRID) [PMID 26496610]; HAUS5 (BioGRID) [PMID 33961781]; HIF1AN (IntAct/BioGRID) [PMID 28514442, 29426014, 33961781]; HNF4A (BIND) [PMID 14988562]; IFITM1 (BioGRID) [PMID 34709727]; IFITM3 (BioGRID) [PMID 34709727]; IQCB1 (IntAct/BioGRID) [PMID 21565611]; IQSEC1 (BioGRID) [PMID 33961781]; ITFG1 (BioGRID) [PMID 25437307]; KDM1A (IntAct/BioGRID) [PMID 23455924]; KEAP1 (DIP) [PMID 24089205]; KIF23 (BioGRID) [PMID 20562859]; KIF5B (IntAct/DIP/BioGRID) [PMID 20562859, 25855459]; KLC2 (IntAct/DIP) [PMID 25855459]; KLF11 (IntAct) [PMID 32814053]; KLHDC2 (BioGRID) [PMID 33961781].
FYCO1 interacts with KRT38 (BioGRID) [PMID 33961781]; KRT72 (BioGRID) [PMID 33961781]; KRT86 (BioGRID) [PMID 33961781]; KXD1 (BioGRID) [PMID 33961781]; LAMP2 (BioGRID) [PMID 34079125]; LAMTOR1 (BioGRID) [PMID 34079125]; LMNA (IntAct/BioGRID) [PMID 20562859]; MAP1B (DIP) [PMID 24089205]; MAP1LC3A (IntAct/BioGRID) [PMID 20562859, 22963397, 23043107, 24067654]; MAP1LC3B (IntAct/DIP/BioGRID) [PMID 20562859, 23043107, 24089205, 31006538, 35271311]; MAP1LC3C (IntAct/BioGRID) [PMID 20562859, 31857374]; MAP4 (IntAct/BioGRID) [PMID 20562859]; MLYCD (IntAct/BioGRID) [PMID 26186194, 28514442, 33961781]; MON1B (IntAct/BioGRID) [PMID 20562859]; MOV10 (BioGRID) [PMID 22658674]; NOL9 (IntAct/BioGRID) [PMID 26496610]; NUP58 (IntAct) [PMID 32814053]; OFD1 (DIP) [PMID 24089205]; PARP14 (BioGRID) [PMID 33961781]; PAX6 (IntAct/BioGRID) [PMID 26496610]; PCM1 (DIP) [PMID 24089205]; PIGF (BioGRID) [PMID 33961781]; POLDIP3 (IntAct/BioGRID) [PMID 26496610]; PPL (IntAct/BioGRID) [PMID 26496610]; PRKN (BioGRID) [PMID 35256949].
FYCO1 interacts with PRMT6 (IntAct/BioGRID) [PMID 23455924]; RAB7A (BioGRID) [PMID 34432599]; RAB9A (BioGRID) [PMID 34079125]; RAF1 (BioGRID) [PMID 16364241]; RAMP1 (BioGRID) [PMID 33961781]; RBM25 (BioGRID) [PMID 35831314]; RCCD1 (BioGRID) [PMID 33961781]; RFT1 (IntAct/BioGRID) [PMID 26496610]; RMC1 (IntAct/BioGRID) [PMID 20562859]; RNF145 (BioGRID) [PMID 33961781]; RPA1 (IntAct/BioGRID) [PMID 20562859]; RPA2 (IntAct/BioGRID) [PMID 20562859]; RPA3 (IntAct/BioGRID) [PMID 20562859]; RRBP1 (IntAct/BioGRID) [PMID 30021884]; SASS6 (IntAct/BioGRID) [PMID 26186194, 28514442, 33961781]; SEC23B (IntAct/BioGRID) [PMID 20562859]; SEC24B (IntAct/BioGRID) [PMID 20562859]; SGF29 (IntAct/BioGRID) [PMID 26186194, 28514442, 33961781]; SIRT6 (BioGRID) [PMID 33961781, 34244565]; SLC35G1 (BioGRID) [PMID 33961781]; SLU7 (BioGRID) [PMID 33961781]; SMAD4 (BioGRID) [PMID 31932471]; SQSTM1 (DIP) [PMID 24089205]; STK11 (BioGRID) [PMID 33961781]; TAF1 (BIND) [PMID 12808131].
FYCO1 interacts with TCF7L2 (BioGRID) [PMID 33961781]; TCP1 (IntAct/BioGRID) [PMID 26186194, 28514442, 33961781]; TCP10L (IntAct/BioGRID) [PMID 28514442, 33961781]; TECPR1 (IntAct) [PMID 20562859]; TMPO (IntAct/BioGRID) [PMID 20562859]; TNIP2 (BioGRID) [PMID 27609421]; TOP3B (BioGRID) [PMID 35748872]; TRIM25 (BioGRID) [PMID 29117863]; TRIM67 (BioGRID) [PMID 36215168]; TRUB2 (IntAct/BioGRID) [PMID 26186194, 28514442, 33961781]; VIRMA (BioGRID) [PMID 29507755]; XPO1 (BioGRID) [PMID 26673895]; ZBTB44 (BioGRID) [PMID 33961781]; ZRANB1 (BioGRID) [PMID 35944360].